Organism: Saccharomyces cerevisiae
Source: YeastEnrichr library GO Biological Process 2018
Set type: genes annotated to a Gene Ontology biological process

Genes (9):
MET1, MET10, MET14, MET16, MET22, MET3, MET5, MET8, TRX2

Gene set: sulfate assimilation (GO:0000103)
